3-Methylglutaconic Aciduria Type IV
Homo sapiens, SMPDB, Enrichment Map gene sets

Identifier: SMP0000141

Genes (28):
- PCCB (propionyl-CoA carboxylase subunit beta)
- ACADM (acyl-CoA dehydrogenase medium chain)
- ALDH2 (aldehyde dehydrogenase 2 family member)
- ACADS (acyl-CoA dehydrogenase short chain)
- BCAT1 (branched chain amino acid transaminase 1)
- MCCC2 (methylcrotonyl-CoA carboxylase subunit 2)
- ACAD8 (acyl-CoA dehydrogenase family member 8)
- ALDH6A1 (aldehyde dehydrogenase 6 family member A1)
- BCKDHB (branched chain keto acid dehydrogenase E1 subunit beta)
- DLD (dihydrolipoamide dehydrogenase)
- HIBCH (3-hydroxyisobutyryl-CoA hydrolase)
- HMGCL (3-hydroxy-3-methylglutaryl-CoA lyase)
- HIBADH (3-hydroxyisobutyrate dehydrogenase)
- PCCA (propionyl-CoA carboxylase subunit alpha)
- MCCC1 (methylcrotonyl-CoA carboxylase subunit 1)
- OXCT1 (3-oxoacid CoA-transferase 1)
- HSD17B10 (hydroxysteroid 17-beta dehydrogenase 10)
- AUH (AU RNA binding methylglutaconyl-CoA hydratase)
- ABAT (4-aminobutyrate aminotransferase)
- BCKDHA (branched chain keto acid dehydrogenase E1 subunit alpha)
- HMGCS2 (3-hydroxy-3-methylglutaryl-CoA synthase 2)
- ACAT1 (acetyl-CoA acetyltransferase 1)
- DBT (dihydrolipoamide branched chain transacylase E2)
- ACAA2 (acetyl-CoA acyltransferase 2)
- ACADSB (acyl-CoA dehydrogenase short/branched chain)
- ECHS1 (enoyl-CoA hydratase, short chain 1)
- AOX1 (aldehyde oxidase 1)
- IVD (isovaleryl-CoA dehydrogenase)
